Organism: Homo sapiens
Source: ChEA3 tissue library, endocrine glands
Content: genes co-expressed with the factor in samples of this tissue

Co-expressed genes (300):
TSPYL2 TRMT2A E4F1 CDK11A MIB2 ITGA7 AKAP8L MAPK8IP3 RP11-231C14.4 ADCY4 NISCH CXXC1 CCNL2 KAT2A MAN2C1 TBC1D3L CCDC154 SCNN1D MST1 SGSH AUP1 APBB3 PILRB NAT9 SFSWAP
ADAMTS10 PRKRIP1 NPEPL1 LIMS2 TAFAZZIN YJU2B TMEM150A RTEL1-TNFRSF6B ARHGAP33 CCDC188 TBKBP1 NPIPB15 SLC26A10P PPP1R35 ACAP3 DMPK USP11 HYAL2 FAM193B ULK3 CDK9 MATCAP1 ME3 NEIL1 TMEM234
AKAP17A WHRN DTX3 TMEM161A EME2 LUC7L PABPN1 MUS81 LCAT STK11IP BIN3 FHIP1B EML3 TUT1 LRSAM1 RTEL1 RP11-460E7.8 FCN3 MEF2B MST1L DHX34 GTF2IP20 MTMR9LP RNF112 ARFGAP1
PHKA2 AHSA2P NCKAP5L IZUMO4 SAXO4 SLC26A11 NPB SRSF11 SCYL1 DUS1L MAFIP CLCN7 DPH7 XAB2 TAF1C REXO1 AC093838.4 TRPC4AP ZNF692 TPCN1 CRYGS CLASRP IFFO1 NFATC4 SIRT6
ENGASE MED25 DENND4B STK36 NPIPB3 NXF1 PHRF1 PRPF40B CHKA SNRNP70 GGA1 SYNGAP1 ZNF76 C8G NOXA1 HSF4 FAM156B HEXD CROCC RP5-966M1.6 LUC7L3 ACADVL GIGYF1 PNPLA2 ACAD9
ANKRD24 BEST4 IDUA RP11-213G2.5 RHOT2 KIF17 DMAP1 PNPLA7 DLG4 HYI CDK5RAP3 MICALL2 C4orf50 RBM39 PDIA2 ZFYVE27 CAPN10 MUC6 LGI4 PNKP MYO7B SPSB3 ELOF1 RNF123 ACCS
AAAS INO80E RP11-71B7.1 CHTF18 RBCK1 NPIPA1 CCDC78 TNFRSF6B ATXN7L2 ACIN1 FHOD1 CLK2 CCDC106 TRA2A WASH3P TMEM198B NPIPB5 TNRC6A D2HGDH GNPTG TAF6L GPIHBP1 RP11-323I15.2 CHRM1 IRF3
SIPA1 SLC66A1 NADSYN1 TESK1 MBD6 TMEM222 ERMARD TTLL3 GBA1LP CTA-292E10.7 PRPF39 GRK2 PFKFB1 ASLP1 TELO2 LMX1A ZNF783 MRNIP IP6K2 TCIRG1 TBC1D22A CRNN FASTK MROH6 RPS5P2
GAS2L2 MLXIPL CCER2 REG1A CLK3 GARIN1A TBC1D3P6 RP11-3K24.1 PYROXD2 RPL31P52 LENG8 NDUFA9P1 SRSF5 PI4KAP2 STX16 MED12 C11orf71 GOLGA2P2Y RP11-681L4.2 SGSM3 FNBP4 PHF1 GSTM2 SEC31B RP11-168A11.4
NR0B1 ZNF276 SEMA6C DAGLB PTOV1 NIPSNAP3B RP11-744H18.1 CYP4F2 HDAC10 RP11-83A24.1 RP11-561O4.1 INTS11 UCP3 ZBTB17 HSPA12B PLCH2 SPATC1 RAPGEFL1 MST1P2 UCK1 NOL3 SRRT RBM6 RP11-108B14.4 GAGE10
NPAS4 LTC4S KAT8 CNOT3 PPP1R3E PPP1R12C TBC1D29P DUX4L34 KRTAP5-8 GOLGA6L9 SAFB2 TBX10 CTBP2P7 VPS9D1 NPIPB9 KRT8P7 REXO1L4P FAM76B SPMAP1 RP11-378I6.2 REG1B PLA2G2F VAX1 NSUN5P1 CRACR2B
IRF7 JOSD2 AC136616.1 RPL34P6 SSX7 LZTR1 ZEB2P1 PGC ESRRAP1 RP11-74E24.2 ASIC4 RP11-694I15.7 MARK2P13 RP11-546B8.6 TMEM252 CD34 PLA2G6 PDX1 SGSM2 OR52B3P OR1G1 TMEM259 TRPM5 NOX3 ITM2BP1

Transcription factor: ZBTB48 (zinc finger and BTB domain containing 48)
